Organism: Xenopus tropicalis
Source: Gene Ontology annotations
Aspect: molecular function
Evidence codes: IBA biological aspect of ancestor; IEA electronic annotation

Genes annotated directly (3):
- degs1 (delta(4)-desaturase, sphingolipid 1): enables, IEA; IBA
- degs2 (delta(4)-desaturase, sphingolipid 2): enables, IEA; IBA
- degs3 (degenerative spermatocyte homolog 3, lipid desaturase): enables, IEA; IBA

GO term: sphingolipid delta-4 desaturase activity
Catalysis of the reaction: an N-acylsphinganine + 2 Fe(II)-[cytochrome b5] + O2 + 2 H+ = an N-acylsphing-4-enine + 2 Fe(III)-[cytochrome b5] + 2 H2O.
Identifier: GO:0042284
Synonyms: delta-4 sphingolipid desaturase activity
Parent terms: is a oxidoreductase activity, acting on paired donors, with oxidation of a pair of donors resulting in the reduction of molecular oxygen to two molecules of water
